tripeptidyl-peptidase activity
Aspergillus nidulans FGSC A4, Gene Ontology annotations

Catalysis of the release of an N-terminal tripeptide from a polypeptide.

Identifier: GO:0008240
Parent terms: is a serine-type exopeptidase activity
Aspect: molecular function
Evidence codes: IBA biological aspect of ancestor; IEA electronic annotation

Genes annotated directly (3):
- ANIA_03020 (uncharacterized protein): enables, IBA; IEA
- ANIA_07159 (S53 family peptidase): enables, IBA; IEA
- ANIA_07201 (S53 family peptidase): enables, IBA
